developmental and epileptic encephalopathy 101
Xenopus laevis, Alliance of Genome Resources disease annotations

A developmental and epileptic encephalopathy characterized by early infantile epileptic encephalopathy and severe global developmental delay that has material basis in homozygous mutation in the GRIN1 gene on chromosome 9q34.

Identifier: DOID:0070387
Synonyms: DEE101; early infantile epileptic encephalopathy 101
Parent terms: is a autosomal recessive disease; is a developmental and epileptic encephalopathy
Evidence codes: IEA electronic annotation

Associated genes (2):
- grin1.L (glutamate ionotropic receptor NMDA type subunit 1 L homeolog): implicated via orthology, IEA based on GRIN1 (Hsa)
- grin1.S (glutamate ionotropic receptor NMDA type subunit 1 S homeolog): implicated via orthology, IEA based on GRIN1 (Hsa)
